Organism: Homo sapiens
Source: ChEA3 tissue library, prostate
Content: genes co-expressed with the factor in samples of this tissue

Co-expressed genes (300):
TMEM81, TADA1, PACC1, TSNAX-DISC1, ZMYND10, TUBA5P, GLRX2, MAIP1, ASPRV1, GJC2, KCNK2, CATSPERE, SPRTN, UCN, HNRNPA1P59, MAP10, METTL18, XXCOS-LUCA11.5, ZC3H11B, TAF1A, RP11-694I15.7, TTC13, RP11-456P18.2, RP11-724O16.1, C2orf15,
RP11-488L18.3, LYG1, AC013264.1, AXDND1, RP11-382D8.3, OSGEPL1, GOLT1A, RP11-111H13.1, TBCE, NDUFAF4P3, SLAMF1, ERFE, TFB2M, CYB561D2, ZNF669, RP11-565P22.6, FCF1P2, RIMKLBP2, PJVK, TAF5L, PRR13P1, FMO3, RP11-134G8.6, MTARC2, CAMKMT,
KLHDC8A, MORN2, ESPNL, FAHD2CP, ADGRF3, ZNF501, C2orf76, SPATA31H1, RFX8, RPSAP18, SNORC, GORAB, RDH14, OR7E91P, OXSM, CIMIP2C, COA6, CMTM8, ECEL1, RPSAP16, FASLG, FAM78B, ABCB10, RP11-585F1.6, AC097359.2,
ADCY10, RPIA, FAM177B, GPR55, HSPE1-MOB4, CHAC2, TMEM183A, UBE2FP1, SNX25P1, MATN3, CYCSP4, GS1-304P7.2, HSD17B7P1, RPL23AP23, BEST2, CTA-253N17.1, TNFAIP6, SNRPE, KCNJ9, FTOP1, SLC25A20, AC093162.5, CTA-215D11.4, RP11-46A10.8, RP11-488L18.6,
FCRLB, LAMTOR5P1, EFHB, CLEC4F, TOMM40L, RBM45, M1AP, MED28P3, TRMT61B, C1orf53, RP11-401N16.2, RPS7P1, NONOP2, ANKRD53, HLX, ARPC3P2, RP11-366M4.11, CCR3, RP11-349N19.2, RP13-512J5.1, DISP1, LIN9, ABCG5, MPZ, TRAIP,
CXCR2P1, AL513523.1, AL513523.2, ERICH2, RPL15P3, TMEM37, RP4-631H13.4, RPL18AP7, GCKR, TMEM198, PPOX, IFT70B, HOXD1, CCRL2, RP11-175B9.2, SRP9, DUSP12, AC006011.4, TGIF2P1, ZPBP2, AC019097.7, AC073415.2, VSTM1, KIF9, OXER1,
PPP2R5A, VAX2, HDAC1P2, DUTP6, GPR75-ASB3, WDSUB1, RP11-439E19.6, ABHD14A-ACY1, AC090958.5, RP5-1061H20.3, DUSP5P1, POMC, RP11-173A6.2, SETD9, DNAJC19P5, RP11-365O16.5, FTCDNL1, DYRK3, KRT8P15, FAM89A, RP11-29H23.7, MTND5P25, RP11-348H3.2, NSL1, LYPLAL1,
RP11-29H23.6, TRMT1L, HMGB1P31, HOXD4, CTD-2248H3.1, TFF2, RP11-565J7.1, CROCC2, PRADC1, EFNA4, NRADDP, TBX19, CNIH4, PDCL3P6, MTX2, ZNF695, DMRTC2, CCDC51, RP11-378J18.6, NLRC4, JTB, RPL37A, CPO, PIGF, EXOC8,
ARV1, VSX1, LBX2, OR2L13, TSN, LZTFL1, SLC23A3, HOXD3, VDAC1P4, AC105402.3, FCRLA, RP11-536L3.4, RPS7, SIX2, ACVR1C, AKR7A2P1, ACMSD, TMEM42, MRPS21, CCDC121, RBM44, CDK15, H3-3A, NUP35, RP11-562I5.2,
TATDN3, AC092798.2, SLC22A14, RP11-195C7.3, RP11-290P14.2, ARHGEF33, PFN4, RP1-102G20.4, TNN, RP11-291L19.1, BOLA1, AC109829.1, MON1A, TRIM67, APOC4, MRPS14, HMGB1P3, AC006461.2, RPL34P6, NXPH2, MTATP6P26, FIRRM, TTC32, MFSD2B, SNTG2,
RP1-206D15.5, RP11-562I5.1, AP000705.8, RABIF, RP5-1087E8.2, NHLH1, RP11-739N20.3, ECEL1P2, TIMM17A, RP11-690I21.1, PHB1P11, PDC, FASTKD1, NLRP11, WNT9A, TMA7, CHCHD2P5, DOK1, AC097523.1, COLGALT2, TIPRL, RP11-430C7.2, OR2L2, FANCD2OS, C1orf146,
LDHAP2, EMX1, AC108463.2, LCE5A, AC016700.6, MTCO1P17, AC105402.2, PRLH, ASNSD1, TACR1, RPS27, RP11-426K3.1, AC090945.1, RGS18, SPMIP3, MAP3K19, BANF1P4, AC125238.3, RP11-466F5.6, TMEM169, NIF3L1, RP11-363I22.3, SWT1, HMGN2P19, AC074117.13

Transcription factor: ZNF670 (zinc finger protein 670)
